# airway disease

Organism: Homo sapiens
Source: DisGeNET, all sources
Class: Disease or Syndrome

Score 0.1 to 0.3 (3):
- IL4 (interleukin 4)
- IL13 (interleukin 13)
- COPD (Pulmonary disease, chronic obstructive, severe early-onset)

Score below 0.1, mostly text-mined (195):
CFTR, STAT6, IL17A, IL5, MUC5AC, TNF, SCGB1A1, MYDGF, IL25, IL33, ADRB2, CD38, NFE2L2, TLR4, CLCA1, IFNG, IL1A, IL1B, IL4R, IL9, IL10, ITGAM, TGFB1, VEGFA, CCL26,
POSTN, MUC5B, AKR1B1, BDNF, CAV1, CHI3L1, CCR3, EGFR, GABPA, HMGB1, IL6, CXCL8, ITGAX, ITGB2, MMP1, PPARG, TAS2R38, CCL2, SEMA3E, CYSLTR1, IL19, BPIFA1, TSLP, SFTPA2, ACTB,
ADRB1, AHR, APOE, BMAL1, ARRB2, ATF3, ATP12A, AVP, BPI, C3, CA12, CD1D, CD28, CD36, CIRBP, CCR1, CCR8, CCN2, CTH, CTNNB1, DUSP1, EGF, F2RL1, FGFR4, FOXO1,
FLG, GJA1, FFAR1, HAS2, HDAC2, HDC, HLA-DQB1, HLA-DRB1, HRH1, HSP90AA1, ICAM1, IFNA1, IFNA13, IGF1, IGF1R, IL2, IL2RA, IL2RB, CXCR2, IL13RA2, IL15, IL18, CXCL10, ISG20, ITGA4,
ITGAE, JAK1, LAMB1, LGALS1, LTB, MARCKS, SMAD3, MT-CO2, NGF, NOTCH2, PCNA, PDE4A, SLC26A4, PTPA, PRKCA, PRKCB, MAPK13, PTAFR, PTGS2, RELA, RGS2, RNASE3, CCL11, CCL24, SFTPC,
SFTPD, SLC8A1, SLPI, SOD1, SPP1, STAT3, STAT5A, STAT5B, SYT1, TNNI3, TRPC3, TYROBP, EZR, TRPV1, CXCR4, PDE5A, IL18R1, MAPKAPK2, CD163, TMPRSS11D, ADAMTS3, CLOCK, HDAC9, PCLAF, EBI3,
KLF2, AGR2, ERN2, ARID3B, PTGDR2, ATF6, EHF, CHIA, IL20, IL22, FOXP3, TREM1, DLL4, PARP14, FEV, ANO1, GIMAP5, IL17RB, LTB4R2, STARD7, CYSLTR2, RXFP1, GORASP1, P2RY12, WNK1,
TIPE2, PDCD1LG2, ADAMTS12, DNER, ORMDL3, SYTL3, PRRT2, IL17F, NLRP3, SLC26A9, SCGB3A2, CST9, CD300LF, TICAM1, PPM1K, IFNL2, MIR130A, MIR17, SFTPA1, MTCO2P12

UMLS: C0699949
